# PEBP4

Organism: Homo sapiens
Source: miEAA, miRTarBase mature

microRNAs (2):
- hsa-miR-15b-5p
- hsa-miR-335-5p
